Disease: Brachyolmia Type 3
Species: Homo sapiens
Database: Rat Genome Database disease ontology annotations
Identifier: DOID:9003559
Synonyms: BCYM3; Brachyolmia, autosomal dominant
Parent terms: is a brachyolmia
Evidence codes: EXP inferred from experiment; IAGP association of genotype and phenotype

Genes annotated directly (1):
- TRPV4 (transient receptor potential cation channel subfamily V member 4): EXP from CTD; IAGP from OMIM; IAGP from ClinVar PMID:18587396; 7 more
